HUPT3 PANCREAS
Homo sapiens, Enrichr library Cancer Cell Line Encyclopedia

Set type: genes highly expressed in a cancer cell line relative to other lines
Resource: https://portals.broadinstitute.org/ccle/home

Genes (78):
- MARCHF10
- AACS (acetoacetyl-CoA synthetase)
- AKAP3 (A-kinase anchoring protein 3)
- ALKBH2 (alkB homolog 2, alpha-ketoglutarate dependent dioxygenase)
- ANAPC7 (anaphase promoting complex subunit 7)
- ARL14 (ARF like GTPase 14)
- B3GALT5-AS1 (B3GALT5 antisense RNA 1)
- CALHM3 (calcium homeostasis modulator 3)
- CDC37 (cell division cycle 37, HSP90 cochaperone)
- CELA2B (chymotrypsin like elastase 2B)
- CEP95 (centrosomal protein 95)
- CNGA1 (cyclic nucleotide gated channel subunit alpha 1)
- COG1 (component of oligomeric golgi complex 1)
- CTSE (cathepsin E)
- CXCL5 (C-X-C motif chemokine ligand 5)
- CYB561 (cytochrome b561)
- CYSRT1 (cysteine rich tail 1)
- DCAF4L1 (DDB1 and CUL4 associated factor 4 like 1)
- DCAF7 (DDB1 and CUL4 associated factor 7)
- DDX42 (DEAD-box helicase 42)
- DDX55 (DEAD-box helicase 55)
- ESM1 (endothelial cell specific molecule 1)
- FGF5 (fibroblast growth factor 5)
- FICD (FIC domain protein adenylyltransferase)
- FTSJ3 (FtsJ RNA 2'-O-methyltransferase 3)
- GPN3 (GPN-loop GTPase 3)
- H2AC16 (H2A clustered histone 16)
- H2AC17 (H2A clustered histone 17)
- H2BC17 (H2B clustered histone 17)
- HCG4 (HLA complex group 4)
- HLA-G (major histocompatibility complex, class I, G)
- ICAM2 (intercellular adhesion molecule 2)
- IL33R (interleukin 33 receptor)
- KRT19P2 (keratin 19 pseudogene 2)
- LOC100128292
- LOC100129104
- LOC100507009
- LOC100507173
- LOC149134
- LOC255167
- LOC338579
- LOC645431
- LOC730091
- LRRC37A3 (leucine rich repeat containing 37 member A3)
- LY6D (lymphocyte antigen 6 family member D)
- LY6G5C (lymphocyte antigen 6 family member G5C)
- MGC14436
- MILR1 (mast cell immunoglobulin like receptor 1)
- MTNAP1 (mitochondrial nucleoid associated protein 1)
- MUCL3 (mucin like 3)
- OR10H1 (olfactory receptor family 10 subfamily H member 1)
- OR2B6 (olfactory receptor family 2 subfamily B member 6)
- PECAM1 (platelet and endothelial cell adhesion molecule 1)
- PIK3C2G (phosphatidylinositol-4-phosphate 3-kinase catalytic subunit type 2 gamma)
- POLG2 (DNA polymerase gamma 2, accessory subunit)
- POLR3A (RNA polymerase III subunit A)
- PPP1R36 (protein phosphatase 1 regulatory subunit 36)
- PSMC5 (proteasome 26S subunit, ATPase 5)
- RNF39 (ring finger protein 39)
- SACK1A (scaffolding CK1 anchoring protein A)
- SFTA2 (surfactant associated 2)
- SLC30A8 (solute carrier family 30 member 8)
- SLC44A4 (solute carrier family 44 member 4)
- SMARCD2 (SWI/SNF related BAF chromatin remodeling complex subunit D2)
- SNRNP35 (small nuclear ribonucleoprotein U11/U12 subunit 35)
- TACO1 (translational activator of cytochrome c oxidase I)
- TCAM1P (testicular cell adhesion molecule 1, pseudogene)
- TCHP (trichoplein keratin filament binding)
- TEX2 (testis expressed 2)
- TFF2 (trefoil factor 2)
- TLK2 (tousled like kinase 2)
- TRIM15 (tripartite motif containing 15)
- UTS2 (urotensin 2)
- VCF1 (VCP nuclear cofactor family member 1)
- VPS29 (VPS29 retromer complex component)
- VPS33A (VPS33A core subunit of CORVET and HOPS complexes)
- ZFP57 (ZFP57 zinc finger protein)
- ZNF503-AS1 (ZNF503 antisense RNA 1)
